Set: REST_K562_hg19_3 (part 2 of 2)
Species: Homo sapiens
Database: Harmonizome dataset ENCODE Transcription Factor Binding Site Profiles
Set type: transcription factor binding site profile
Association: gene-transcription factor binding site profile associations by binding of transcription factor near transcription start site of gene in cell line
Measurement: transcription factor DNA-binding by ChIP-seq

Genes, continued:
MKRN1, MKRN2, MLLT1, MLLT10, MLLT11, MLLT6, MMAA, MMADHC, MMP24, MNAT1, MOB1B, MOB3C, MORC3, MORN2, MOSMO, MOV10, MPC2, MPG, MPHOSPH10, MPND, MRFAP1, MRM1, MRPL12, MRPL15, MRPL16,
MRPL18, MRPL20, MRPL23-AS1, MRPL39, MRPL40, MRPL46, MRPL48, MRPL57, MRPL58, MRPL9, MRPS10, MRPS11, MRPS15, MRPS2, MRPS25, MRPS34, MRPS35, MRRF, MRTO4, MSH6, MSL2, MSMO1, MST1, MST1P2, MT1DP,
MT1IP, MTCL3, MTDH, MTERF2, MTERF4, MTF1, MTF2, MTG2, MTHFD1L, MTHFD2, MTHFD2L, MTIF2, MTMR1, MTMR3, MTREX, MTRFR, MTX2, MUM1, MYBL1, MYEOV, MYH9, MYL12A, MYL12B, MYL6, MYLIP,
MYO18A, MYO19, MYO1A, MYO1C, MYO1D, MZT2A, MZT2B, NAA38, NAA40, NAA50, NAB2, NABP2, NAE1, NAGK, NALF1, NALF2, NAMPT, NARF, NAT10, NAT14, NAT8B, NAT9, NBN, NBPF1, NCAPG2,
NCAPH, NCBP1, NCBP2, NCDN, NCKAP1, NCLN, NCOA6, NDOR1, NDUFA13, NDUFA5, NDUFAB1, NDUFAF1, NDUFAF4, NDUFB10, NDUFB2, NDUFC2, NDUFC2-KCTD14, NDUFS3, NDUFS7, NDUFV1, NEAT1, NEBL, NECTIN2, NEDD4, NEFH,
NEFM, NEK1, NEK7, NEK8, NELFA, NELFB, NENF, NEUROD4, NFASC, NFAT5, NFATC2IP, NFE2, NFE2L2, NFIC, NFKB1, NFKB2, NFYA, NFYB, NFYC, NIF3L1, NIM1K, NIPBL, NISCH, NKIRAS1, NLN,
NLRP6, NMBR, NME1, NME1-NME2, NME3, NMNAT1, NMNAT2, NMS, NMT1, NNMT, NNT, NOC2L, NOC4L, NOCT, NOL10, NOL3, NOL7, NOL8, NOLC1, NOM1, NOP10, NOP53, NOP56, NOPCHAP1, NOTCH1,
NPAS4, NPAT, NPC1, NPC2, NPDC1, NPLOC4, NPM1, NPPA, NPPB, NPTN, NPTXR, NQO2, NR1D1, NR1D2, NR1H3, NR4A2, NR6A1, NRAS, NRDC, NRIP1, NRM, NRSN1, NRXN1, NSD3, NSG2,
NSL1, NSRP1, NSUN4, NT5C, NT5C3A, NTPCR, NTSR2, NUCB2, NUCKS1, NUCLEOLIN, NUDT15, NUDT3, NUDT4, NUDT4B, NUDT5, NUDT9, NUFIP2, NUP107, NUP153, NUP155, NUP214, NUP35, NUP54, NXF1, NXPH1,
NYAP2, OAF, OARD1, OAS3, OAZ1, OAZ3, OBSL1, ODC1, ODR4, OGA, OGDHL, OGFOD3, OGT, OLFM3, OLMALINC, ONECUT2, OOEP, OPHN1, OPN3, OPRM1, OPTC, OR1E1, OR1E2, OR1I1, OR2Z1,
OR51B5, OR52A1, OR52A5, ORAI3, ORC5, OS9, OSBPL3, OSBPL8, OSER1, OSTM1, OTOP3, OTUB1, OTUD7B, P2RX1, P2RX5, P2RX5-TAX1BP3, P2RX6, P2RX6P, P4HA1, PA2G4, PABPC1, PABPC4, PACRG, PACRGL, PADI4,
PAK4, PALS1, PAN2, PANX3, PAPOLA, PAPSS1, PAQR4, PARD6A, PARP12, PARP2, PATL2, PAXBP1, PAXBP1-AS1, PAXIP1, PBK, PBLD, PCBP1, PCBP1-AS1, PCCB, PCDH12, PCDH8, PCDHA13, PCDHGA10, PCDHGA4, PCIF1,
PCMT1, PCSK1, PCSK2, PCSK9, PDCD10, PDCD4, PDCD5, PDCD6IP, PDE2A, PDE6D, PDE8A, PDF, PDHX, PDIA4, PDIK1L, PDLIM5, PDLIM7, PDRG1, PDS5A, PDS5B, PDSS1, PDXP, PDZD8, PEAR1, PENK,
PEX13, PEX3, PEX5L, PEX6, PGAM5, PGLS, PHACTR4, PHAX, PHF13, PHF14, PHF19, PHF21A, PHIP, PHKB, PHLDB1, PHRF1, PHTF2, PHYHIPL, PI4K2A, PI4KA, PICALM, PIERCE1, PIEZO1, PIGC, PIGH,
PIGP, PIGU, PIGW, PIM1, PIM3, PINX1, PIP4K2B, PIRT, PITHD1, PJA2, PKLR, PKM, PKN3, PKP2, PLA2G12A, PLA2G4C, PLAAT3, PLAGL2, PLAU, PLAUR, PLBD2, PLEC, PLEKHA8, PLEKHA8P1, PLEKHF1,
PLEKHG4, PLEKHH3, PLEKHJ1, PLEKHO1, PLK4, PLOD3, PLPPR3, PLSCR1, PLSCR2, PLVAP, PLXNB3, PMAIP1, PMS2, PMVK, PNMA2, PNPLA8, PNRC2, PODXL2, POFUT1, POFUT3, POGLUT3, POLA1, POLD4, POLDIP2, POLDIP3,
POLE4, POLG, POLH, POLM, POLR1F, POLR1G, POLR1H, POLR2A, POLR2G, POLR2L, POLR3A, POLR3B, POLR3D, POMGNT1, POT1, POU3F1, POU3F2, POU4F2, POU4F3, PPA1, PPARD, PPFIA3, PPIF, PPIL1, PPIL2,
PPIL3, PPIL4, PPIL6, PPM1E, PPM1L, PPM1N, PPME1, PPOX, PPP1CC, PPP1R12A, PPP1R13L, PPP1R15A, PPP1R8, PPP1R9B, PPP2CB, PPP6R1, PPP6R3, PRAME, PRC1, PRCD, PRDM10, PRDM10-DT, PRDM15, PRDX1, PRDX2,
PRDX5, PRELID2, PRELID3A, PREP, PRG3, PRIM1, PRIMPOL, PRKACA, PRKAR1B, PRKAR2B, PRKCA, PRKCQ, PRKDC, PRKN, PRLHR, PRMT2, PRMT8, PROS1, PRP4K, PRPSAP1, PRR11, PRRT2, PRSS27, PRSS45P, PRSS50,
PRTG, PRUNE1, PRUNE2, PRXL2B, PSCA, PSD, PSMB7, PSMD5, PSME3, PSMG4, PSPH, PSRC1, PTBP1, PTBP3, PTGES3, PTGFRN, PTGR2, PTK2B, PTMA, PTMS, PTP4A2, PTPN12, PTPN18, PTPN23, PTPRN,
PTPRN2, PTPRR, PTPRT, PTPRVP, PTRH1, PTRHD1, PUS10, PUS3, PUS7, PUSL1, PXT1, PYDC1, PYGB, PYY2, QKI, QPCTL, QSER1, QSOX1, QSOX2, QTRT1, RAB11A, RAB11FIP4, RAB20, RAB21, RAB23,
RAB27A, RAB28, RAB34, RAB37, RAB39A, RAB3C, RAB41, RAB5A, RAB8A, RAB8B, RABEP2, RABEPK, RABGAP1, RACK1, RAD23A, RAD23B, RAD50, RAD51C, RAI14, RALBP1, RALGDS, RALY, RANBP1, RANBP2, RANBP3,
RANGAP1, RAP2C, RAPGEF3, RAPGEFL1, RARS1, RASA1, RASL11A, RAVER1, RBBP8, RBFOX2, RBKS, RBM12, RBM12B, RBM12B-AS1, RBM17, RBM18, RBM28, RBM33, RBM34, RBM39, RBM43, RBM45, RBMXL1, RBPJ, RCC1,
RCCD1, RCOR1, RCOR3, RDH14, RECQL4, RELL2, REPIN1, RESP18, REST, RETREG2, RETSAT, RFC2, RFPL4B, RFX1, RFX3, RFX4, RFXANK, RGL1, RGL2, RGL4, RHAG, RHBDD1, RHBDF1, RHOBTB2, RHOBTB3,
RHOC, RHOT1, RHOT2, RIC3, RICTOR, RIF1, RILP, RIMKLA, RIMOC1, RIMS2, RIPOR3, RMI1, RMND1, RMRP, RNASEH1, RNF11, RNF123, RNF125, RNF13, RNF130, RNF157, RNF166, RNF19B, RNF207, RNF213,
RNF217, RNF222, RNF24, RNF44, RNH1, RNPS1, RNU11, RNU12, RNU4ATAC, RO60, ROBO3, ROCK1P1, ROM1, ROR2, RPH3A, RPL11, RPL12, RPL13, RPL15, RPL19, RPL23A, RPL26L1, RPL28, RPL3, RPL31,
RPL35, RPL36, RPL36A, RPL36A-HNRNPH2, RPL37, RPL7L1, RPLP1, RPLP2, RPP25, RPPH1, RPRML, RPS10, RPS10-NUDT3, RPS12, RPS13, RPS15, RPS19, RPS2, RPS20, RPS27A, RPS3A, RPS7, RPS8, RPSA, RRAS,
RRBP1, RRM2, RRP1B, RSF1, RSL1D1, RSPH3, RSRC2, RTEL1, RTEL1-TNFRSF6B, RTL10, RTN2, RTN4, RTN4R, RUFY2, RUNDC3A, RUNX3, RUSC1-AS1, RUSF1, RWDD3, RXFP3, RXRA, RYBP, RYR1, S100A2, S100PBP,
S100Z, SACK1A, SACM1L, SAMD14, SAMTOR, SAP130, SAP30, SAR1B, SARM1, SART3, SAT1, SAV1, SCAF1, SCAF4, SCAF8, SCAMP5, SCAND1, SCAP, SCARNA2, SCG2, SCG3, SCGN, SCHIP1, SCN1A, SCN2A,
SCN3B, SCN8A, SCN9A, SCNM1, SCRT1, SCRT2, SDC4, SDCBP, SDE2, SDF2L1, SDSL, SEC11A, SEC11C, SEC13, SEC14L5, SEC22B, SEC61B, SEC61G, SEH1L, SELENOH, SEMA4B, SENP6, SENP7, SEPHS1, SEPHS2,
SEPSECS, SEPT5-GP1BB, SEPTIN7, SERF2-C15ORF63, SERINC5, SERPINA10, SERPINB1, SERPINB9, SERPINC1, SERPINH1, SERPINI1, SERTAD1, SERTAD3, SESN2, SETD5, SEZ6, SEZ6L, SEZ6L2, SF1, SF3A2, SF3A3, SF3B3, SFPQ, SFT2D3, SFTPA1,
SGK2, SGMS1, SGTB, SH2B3, SHARPIN, SHC1, SHF, SHLD1, SHOX2, SIPA1, SIX5, SIX6, SKA2, SKA3, SKAP2, SKI, SKIDA1, SKIL, SKOR1, SLC12A5, SLC14A1, SLC17A6, SLC17A7, SLC18B1, SLC1A4,
SLC1A5, SLC20A1, SLC20A2, SLC25A1, SLC25A12, SLC25A13, SLC25A21, SLC25A32, SLC25A37, SLC25A40, SLC25A45, SLC25A51, SLC26A8, SLC29A2, SLC2A1, SLC2A4, SLC30A1, SLC30A5, SLC30A6, SLC30A7, SLC35A2, SLC35B1, SLC35F1, SLC35F4, SLC35G2,
SLC36A4, SLC37A3, SLC38A12, SLC38A2, SLC38A6, SLC39A1, SLC39A10, SLC39A13, SLC39A3, SLC39A6, SLC39A9, SLC3A2, SLC40A1, SLC43A1, SLC44A1, SLC45A3, SLC4A1, SLC4A2, SLC50A1, SLC52A2, SLC66A3, SLC68A1, SLC6A19, SLC6A5, SLC71A1,
SLC7A14, SLC8A2, SLC9A1, SLC9A3-OT1, SLC9A8, SLC9B1, SLC9D1, SLEAR, SLITRK1, SLK, SLTM, SLX9, SMAD3, SMAD5, SMAD6, SMARCA5, SMARCC2, SMARCD2, SMCHD1, SMCO4, SMG1, SMG7, SMG7-AS1, SMIM11, SMIM14,
SMIM15, SMIM19, SMIM20, SMNDC1, SMPD2, SMPD3, SMPD4, SNAI1, SNAI3, SNAP25, SNAP29, SNAPC5, SND1, SNED1, SNHG1, SNHG12, SNHG15, SNHG29, SNHG3, SNHG4, SNHG5, SNHG6, SNHG7, SNHG9, SNORA13,
SNORA14B, SNORA16A, SNORA17A, SNORA17B, SNORA44, SNORA50C, SNORA52, SNORA6, SNORA61, SNORA64, SNORA71D, SNORA78, SNORA80B, SNORA84, SNORA9, SNORD101, SNORD104, SNORD110, SNORD12C, SNORD15B, SNORD2, SNORD25, SNORD26, SNORD27, SNORD28,
SNORD42B, SNORD43, SNORD44, SNORD46, SNORD49A, SNORD49B, SNORD50A, SNORD50B, SNORD54, SNORD55, SNORD60, SNORD68, SNORD74, SNORD75, SNORD76, SNORD77, SNORD88A, SNORD88B, SNORD95, SNORD96A, SNRNP35, SNRPD1, SNRPD2, SNRPG, SNTG1,
SNX1, SNX33, SOCS1, SOCS2, SOCS3, SOD1, SOD2, SOX18, SP1, SP3, SPACA9, SPAG7, SPAG9, SPAST, SPATA2, SPDEF, SPDL1, SPDYC, SPECC1, SPEN, SPEN-AS1, SPHK1, SPI1, SPINK4, SPINT3,
SPIRE2, SPMIP3, SPMIP8, SPN, SPOPL, SPPL2A, SPRED1, SPRED2, SPRTN, SPRYD4, SQLE, SQSTM1, SRCAP, SREBF1, SREBF2, SREK1, SRF, SRFBP1, SRPK1, SRRD, SRRM3, SRRM4, SRSF10, SRSF2, SRSF7,
SRSF8, SRXN1, SS18, SSBP1, SSBP4, SSH1, SSNA1, SSR4P1, SST, ST3GAL2, ST3GAL3, ST3GAL4, ST6GALNAC1, ST7, ST7-AS1, ST7-OT4, ST7L, ST8SIA3, STARD4, STAT5B, STAT6, STEAP3, STIL, STIM1, STING1,
STIP1, STK11, STKLD1, STMN1, STMN2, STMN3, STMP1, STOML2, STRA13, STRIP2, STRN3, STT3B, STX10, STX16, STX16-NPEPL1, STXBP3, STXBP5, STXBP5L, SULT2B1, SUMF1, SUPT4H1, SUPT5H, SUPV3L1, SURF4, SUSD1,
SUV39H2, SUZ12P1, SVOP, SWI5, SYCN, SYN1, SYNDIG1L, SYNJ1, SYP, SYT13, SYT14, SYT4, SYT5, SYT6, TAF12, TAF15, TAF2, TAF3, TAF4B, TAF5, TAF5L, TAF6, TAF6L, TAF8, TANGO2,
TAOK1, TAOK2, TAOK3, TARS1, TATDN3, TBC1D13, TBC1D22B, TBC1D30, TBC1D31, TBC1D5, TBCE, TBK1, TBKBP1, TBL1XR1, TBX1, TBX18, TCAF1, TCEA1, TCERG1, TCF12, TCF3, TCFL5, TCIRG1, TCP1, TCP11L2,
TCTN1, TDP2, TEAD2, TEAD4, TEDC2, TEF, TEFM, TEN1, TEN1-CDK3, TENT2, TENT5B, TENT5C, TERF2, TEX14, TEX30, TFAM, TFB2M, TFCP2, TFR2, TFRC, TGFB1, TGIF2, TGIF2-RAB5IF, THAP5, THAP7,
THAP7-AS1, THEM4, THOC2, THOC6, THRAP3, THUMPD3, TIGD1, TIGD3, TIGD4, TIGD6, TIMM22, TIMM44, TIPARP, TIPARP-AS1, TIPRL, TKFC, TKT, TLCD1, TLCD3B, TLE3, TLE6, TM4SF19, TM4SF19-DYNLT2B, TMA16, TMBIM4,
TMC8, TMED2, TMED3, TMED9, TMEM121B, TMEM131L, TMEM145, TMEM14B, TMEM151B, TMEM179, TMEM181, TMEM185B, TMEM187, TMEM196, TMEM198, TMEM198B, TMEM203, TMEM205, TMEM209, TMEM214, TMEM217, TMEM229A, TMEM238, TMEM242, TMEM245,
TMEM250, TMEM267, TMEM268, TMEM37, TMEM41A, TMEM43, TMEM60, TMEM64, TMEM65, TMEM74B, TMEM86A, TMEM87B, TMEM9, TMEM97, TMPPE, TMSB4X, TNFAIP3, TNFAIP8, TNFRSF14, TNFRSF1A, TNFRSF1B, TNFSF9, TNIP2, TNNC1, TNNI3,
TNPO3, TNR, TNRC18, TNS2, TOB1, TOMM20, TOMM5, TOMM6, TOP3B, TOPORS, TOR1AIP1, TP53BP2, TP53I3, TPD52L2, TPH2, TPI1P2, TPP2, TPR, TPRN, TPSG1, TPTEP1, TRA2A, TRA2B, TRAF7, TRAM2,
TRAPPC10, TRAPPC12, TRAPPC14, TRAPPC2L, TRAPPC6B, TRIAP1, TRIB1, TRIM13, TRIM24, TRIM28, TRIM33, TRIM35, TRIM4, TRIM5, TRIM56, TRIM59, TRIM6, TRIM6-TRIM34, TRIM67, TRIM72, TRIM9, TRIP12, TRIP13, TRIP4, TRIQK,
TRIR, TRMT11, TRMT112, TRMT2A, TRMT5, TRMT61A, TRMU, TRNAU1AP, TRNT1, TRPC7, TRPM4, TRPM7, TRUB2, TSC22D2, TSC22D4, TSEN54, TSN, TSPAN17, TSPAN32, TSPAN4, TSPOAP1, TSR3, TSSK6, TSTD2, TTC16,
TTC17, TTC21B, TTC3, TTC32, TTC9B, TTLL11, TTLL12, TUBA1B, TUBA1C, TUBB1, TUBB3, TUBB4B, TUBG2, TUBGCP4, TUT1, TVP23C, TVP23C-CDRT4, TXLNA, TXN2, TXNDC11, TXNDC2, TXNIP, TXNL4B, TXNRD2, TYMS,
TYMSOS, U2AF1, U2SURP, UAP1, UBA2, UBA3, UBAC2, UBAC2-AS1, UBAP2L, UBASH3A, UBC, UBE2B, UBE2D1, UBE2D4, UBE2F, UBE2F-SCLY, UBE2L3, UBE2Q1, UBL7, UBOX5, UBP1, UBQLN2, UBR7, UBXN10, UBXN2A,
UBXN8, UCA1, UCHL5, UCK2, UCN, UEVLD, UFD1, UGDH, UIMC1, ULK1, UNC13A, UNC13D, UNC45A, UNC5A, UNC80, UNK, UPP1, UQCC6, URB2, URGCP, UROD, USF1, USP14, USP15, USP22,
USP24, USP28, USP3, USP30, USP32, USP38, USP40, USP42, USP45, USP47, USP48, USP53, USP6NL, USPL1, UTP3, UTP4, UVSSA, VAMP5, VAPA, VAPB, VCL, VDAC3, VDR, VEGFA, VEZF1,
VGF, VHL, VIL1, VILL, VIM, VIP, VIRMA, VKORC1, VMA12, VPS26A, VPS33A, VPS33B, VPS45, VPS9D1, VRK2, VSIG10L, VSTM2A, VSTM2L, VSX1, VTA1, VTI1A, VTN, VTRNA1-1, VTRNA1-2, VTRNA1-3,
VWC2L, VWDE, WASF2, WASH2P, WASL, WBP4, WDFY1, WDR1, WDR11, WDR17, WDR20, WDR24, WDR26, WDR35, WDR43, WDR44, WDR45B, WDR74, WDR82, WNK4, WSB2, WTAP, WWP2, XIST, XKR4,
XKR7, XPO1, XPO5, XPR1, YARS1, YBX1, YDJC, YIF1A, YIF1B, YPEL1, YPEL4, YTHDC1, YTHDF2, YWHAG, ZBED11, ZBED6, ZBTB10, ZBTB37, ZBTB4, ZBTB40, ZBTB43, ZBTB45, ZBTB48, ZBTB5, ZBTB7A,
ZC3H11A, ZC3H12A, ZC3H3, ZC3HC1, ZCCHC2, ZCCHC4, ZCCHC7, ZCWPW1, ZDHHC22, ZDHHC24, ZDHHC6, ZEB2, ZEB2-AS1, ZER1, ZFAND2A, ZFAND3, ZFAS1, ZFHX2, ZFP36L1, ZFP91, ZFP91-CNTF, ZFPL1, ZFYVE1, ZFYVE28, ZFYVE9,
ZG16B, ZHX1, ZHX1-C8orf76, ZKSCAN2, ZKSCAN5, ZMIZ1, ZMPSTE24, ZMYM1, ZMYM5, ZMYM6, ZNF10, ZNF112, ZNF143, ZNF18, ZNF197, ZNF205, ZNF215, ZNF219, ZNF23, ZNF274, ZNF276, ZNF280A, ZNF280B, ZNF280D, ZNF282,
ZNF324B, ZNF326, ZNF33A, ZNF341, ZNF367, ZNF385A, ZNF397, ZNF398, ZNF41, ZNF425, ZNF428, ZNF436, ZNF436-AS1, ZNF451, ZNF460, ZNF467, ZNF485, ZNF490, ZNF500, ZNF507, ZNF510, ZNF524, ZNF526, ZNF555, ZNF564,
ZNF579, ZNF581, ZNF592, ZNF595, ZNF628, ZNF629, ZNF655, ZNF664, ZNF664-RFLNA, ZNF670, ZNF670-ZNF695, ZNF678, ZNF684, ZNF687, ZNF688, ZNF69, ZNF696, ZNF697, ZNF706, ZNF708, ZNF718, ZNF76, ZNF767P, ZNF768, ZNF778,
ZNF786, ZNF79, ZNF791, ZNF83, ZNF843, ZNF846, ZNFX1, ZNHIT1, ZNHIT3, ZRANB2, ZSCAN29, ZSCAN31, ZSCAN4, ZSCAN9, ZSWIM1, ZSWIM5, ZSWIM8, ZYG11A, ZYX, ZZZ3
